Compound: 1-Azakenpaullone
Species: Homo sapiens
Database: DSigDB
Evidence: kinase inhibitor profiling, Roche panel

Targets (2):
- GSK3A (glycogen synthase kinase 3 alpha): Ki 5.01187 nM
- GSK3B (glycogen synthase kinase 3 beta): Ki 10.0 nM
